GO term: lysophospholipid transport
Species: Macaca mulatta
Database: Gene Ontology annotations
Description: The directed movement of phospholipids into, out of or within a cell, or between cells, by means of some agent such as a transporter or pore. A lysophospholipid is a phospholipid that lacks one of its fatty acyl chains; it is an intermediate formed during digestion of dietary and biliary phospholipids.
Identifier: GO:0051977
Parent terms: is a phospholipid transport; is a carbohydrate derivative transport
Child terms with annotated genes: lysophospholipid translocation (1)
Aspect: biological process
Evidence codes: IBA biological aspect of ancestor; IEA electronic annotation

Genes annotated directly (2):
- MFSD2A (MFSD2 lysolipid transporter A, lysophospholipid): involved in, IEA
- SPNS1 (SPNS lysolipid transporter 1, lysophospholipid): involved in, IBA; IEA
